Organism: Rattus norvegicus
Source: Gene Ontology annotations
Aspect: molecular function
Evidence codes: IBA biological aspect of ancestor; IDA direct assay; IEA electronic annotation; ISO sequence orthology; TAS traceable author statement

Genes annotated directly (2):
- Hcrtr2: enables, TAS PMID:12505657; IDA PMID:12890892; IDA PMID:9491897; IEA; 2 more
- Hcrtr1: enables, TAS PMID:12505657; IDA PMID:12890892; IEA; ISO

GO term: orexin receptor activity
Combining with orexin to initiate a change in cell activity.
Identifier: GO:0016499
Parent terms: is a G protein-coupled peptide receptor activity
